Organism: Mus musculus
Source: miEAA, miRBase Seed family mature

microRNAs (2):
mmu-miR-7092-3p mmu-miR-6935-3p

microRNA set: GUUCUUU
